fatty acid elongation
Homo sapiens, Harmonizome dataset GO Biological Process Annotations 2015

The elongation of a fatty acid chain by the sequential addition of two-carbon units. (Gene Ontology, GO_0030497)

Link: http://amigo.geneontology.org/amigo/term/GO:0030497
Set type: biological process

Genes (11):
- ELOVL1 (ELOVL fatty acid elongase 1)
- ELOVL2 (ELOVL fatty acid elongase 2)
- ELOVL3 (ELOVL fatty acid elongase 3)
- ELOVL4 (ELOVL fatty acid elongase 4)
- ELOVL5 (ELOVL fatty acid elongase 5)
- ELOVL6 (ELOVL fatty acid elongase 6)
- ELOVL7 (ELOVL fatty acid elongase 7)
- HACD2 (3-hydroxyacyl-CoA dehydratase 2)
- HACD3 (3-hydroxyacyl-CoA dehydratase 3)
- HACD4 (3-hydroxyacyl-CoA dehydratase 4)
- TECR (trans-2,3-enoyl-CoA reductase)
